Brain - Hippocampus Male 20-29
Homo sapiens, Enrichr library GTEx Tissues V8 2023

Set type: genes expressed above or below average in a tissue or tissue sample
Resource: https://gtexportal.org/home/

Up-regulated or higher (100):
PLPPR5, BHLHE22, B3GAT2, APC, WASF1, NPTXR, SLC17A7, DOK6, GRIN2B, EPHA5, FGF13, DGKZ, SUSD4, OLFM1, BTBD3, KCNJ6, BRINP1, PLPPR2, CPLX2, SEMA6B, CDH8, ST6GALNAC5, SHISA6, SEZ6L, PCDH19,
LYNX1, GRIK1, VSTM2L, PLPPR4, LY6H, RTP5, CALM3, LINGO1, SCN3B, NRIP3, DLG2, NEUROD6, TRHDE, HTR1A, CNIH2, CPNE4, NSMF, SEMA5B, AGAP2, NEUROG3, ICAM5, ADRA1D, STUM, KCNG3, PCDH20,
NETO1, MAS1, CABP7, ENC1, NELL2, SYP, CHST1, GABRQ, NTS, NOS1AP, PGM2L1, HS6ST3, ZDHHC22, PPP4R4, PRKCE, SLC24A3, CHCHD6, FOXD4L3, SLC25A22, B3GAT1, ATP6V0E2, KLHL2, ADGRB2, HRK, NCS1,
LRRTM1, GRM7, ST8SIA2, GRIA1, CNGB1, KCNAB2, COL24A1, PGBD5, CPNE6, SHANK1, KCNN1, ELFN2, PRKCG, PCDHGC5, PCDH8, PPM1E, CAMK2A, ATP1A3, CACNG8, KCNG2, MMP17, FEZF2, SLIT1, ERC2, CREG2
